phosphopantothenoylcysteine decarboxylase complex (GO:0071513)
Mus musculus, miEAA, GO Annotations indirect mature

microRNAs (1):
- mmu-miR-1199-5p
